Organism: Caenorhabditis elegans
Source: WormEnrichr library Phenotypes WormBase 2018
Set type: genes associated with a phenotype

Genes (77):
21ur-12141, ash-2, bar-1, cacn-1, cdc-26, cul-1, cye-1, daf-9, dhs-16, dre-1, egl-13, egl-18, eif-1, erfa-1, exoc-8, F37C12.14, fib-1, fos-1, gale-1, gsk-3, gut-2, hlh-2, homt-1, isy-1, jmjd-3.1,
K09E4.1, let-70, lit-1, lsm-7, mig-14, ncbp-2, nhr-67, npp-10, nstp-4, paa-1, pdha-1, pigb-1, prp-17, prp-21, prp-31, prp-4, prp-8, prp-9, rab-6.2, rbbp-5, rbmx-2, rbx-1, rbx-2, rike-1, rnr-2,
rpb-2, rpc-25, rpl-19, rpl-21, rps-13, rps-29, rrsr-1, sec-5, sem-4, ser-3, set-16, sfa-1, skr-1, snr-4, snrp-200, spin-2, sqv-5, sqv-7, syf-2, teg-4, ten-1, tomm-40, top-1, ttr-14, utx-1,
wdr-5.1, yju-2

Gene list: gonad migration variant WBPhenotype:0000690
